Organism: Caenorhabditis elegans
Source: WormEnrichr library Coexpression Predicted GO Biological Process 2018
Set type: genes predicted for the term from their co-expression with genes already linked to it

Genes (29):
ani-1, cyk-4, dna-2, ect-2, F26F2.7, gld-3, glp-1, hcp-1, hcp-2, hsr-9, icp-1, isw-1, lex-1, mes-4, nmy-2, npp-10, npp-6, pig-1, plk-1, pold-1, pole-1, rga-3, rod-1, scc-1, sep-1,
sun-1, tim-1, wee-1.3, zyg-9

Gene list: protein polyubiquitination (GO:0000209)
